Gene set: PMC7806950-mmc2.xlsx-TRD Significant-DEGs-Table S2 Significant DEGs Following Targeting Of dSaCas9-repressors To DUX4 DUX4
Species: Homo sapiens
Database: Enrichr library Rummagene transcription factors
Study: PMC7806950
Set type: gene sets mined from supplementary tables of open-access papers
Resource: https://rummagene.com/

Genes (100):
TNFRSF10D C3 ITGA8 FRAS1 APOL3 OAS2 IFIH1 CYP1B1 TNFRSF10C DAW1 CCL2 USP18 BST2 KRT18 SAMHD1 SLN IFIT1 TPPP3 EPSTI1 CMPK2 IFITM1 IRF6 PTN SLC15A3 CNN1
LGALS3BP ACTG2 RSAD2 PARP9 OAS1 IFI27L1 IFIT3 CKM C1S SERPING1 ACSM5 SCRG1 TRIM14 TNFRSF10B MX2 IFIT2 LY75-CD302 TNFSF10 C1QTNF7 TM6SF1 VCAM1 EPYC USP41P DDX60 IFI44L
APOL1 ADRA2B TNFRSF10A OASL SPTBN5 GRIA1 MX1 C2 MASP1 TYMP KREMEN2 IFI27 SULT1E1 MDK APOL2 LY6E IFI44 GDF5 NPNT IFIT1B ISG15 CCN5 PSMB9 CCKAR APOL4
CSTA CFB LAMP5 ID1 OAS3 HERC6 CP B2M APOA1 LTK IFI27L2 IFITM3 OTOF PARP14 PRELP RIGI SLC1A2 LY75 TLR3 C1R GPRC5C ANGPTL7 LMOD1 IL20RA PDPN
